Organism: Homo sapiens
Source: DSigDB
Evidence: approved drug, PubChem bioassay activity

Targets (28):
- ADRA1A (adrenoceptor alpha 1A)
- ADRA1B (adrenoceptor alpha 1B)
- ADRA1D (adrenoceptor alpha 1D): IC50 0.0018 uM
- ADRA2A (adrenoceptor alpha 2A): IC50 0.106 uM
- ADRA2B (adrenoceptor alpha 2B): IC50 0.094 uM
- ADRA2C (adrenoceptor alpha 2C): IC50 0.09 uM
- ADRB1 (adrenoceptor beta 1): IC50 0.000178 uM
- ADRB2 (adrenoceptor beta 2): IC50 0.000241 uM
- ADRB3 (adrenoceptor beta 3): IC50 0.00416 uM
- BAZ2B (bromodomain adjacent to zinc finger domain 2B): Potency 39.8107 uM
- DRD1 (dopamine receptor D1): IC50 1.498 uM; Potency 8.9125 uM
- DRD2 (dopamine receptor D2): IC50 0.146 uM
- DRD3 (dopamine receptor D3): IC50 0.577 uM
- HCRTR1 (hypocretin receptor 1)
- HTR2A (5-hydroxytryptamine receptor 2A): IC50 0.41 uM
- HTR2B (5-hydroxytryptamine receptor 2B): IC50 0.023 uM
- HTR2C (5-hydroxytryptamine receptor 2C): IC50 0.115 uM
- HTR6 (5-hydroxytryptamine receptor 6): IC50 1.519 uM
- KCNH2 (potassium voltage-gated channel subfamily H member 2): IC50 4.1193 uM; IC50 10.4713 uM; IC50 12.5893 uM
- MAP4K2 (mitogen-activated protein kinase kinase kinase kinase 2)
- NPY1R (neuropeptide Y receptor Y1)
- NPY2R (neuropeptide Y receptor Y2)
- OXTR (oxytocin receptor)
- PTGER2 (prostaglandin E receptor 2)
- SLC22A2 (solute carrier family 22 member 2): IC50 7.5 uM
- SLC6A2 (solute carrier family 6 member 2): IC50 0.538 uM
- SLC6A3 (solute carrier family 6 member 3): IC50 0.845 uM
- SLC6A4 (solute carrier family 6 member 4): IC50 0.221 uM

Compound: carvedilol
